Gene-disease associations from all sources, text mining included, DisGeNET
Organism: Homo sapiens
Each line gives the genes, then the name.

NPC1, PDE8B -> Dysarthria, Guttural
NPC1, PDE8B -> Dysarthria, Mixed
NPC1, PDE8B -> Dysarthria, Scanning
SPG11 -> Dysarthrophonia
IL6, TNF, CD274, MYDGF, IL25 -> Dysbacteriosis
ALPI -> Dysbiosis
SASH1, ADAR, ENPP1 -> Dyschromatosis
SASH1 -> Dyschromatosis Universalis Hereditaria 1
DUH2 -> Dyschromatosis Universalis Hereditaria 2
ABCB6 -> Dyschromatosis universalis
MPO -> Dysenteric diarrhea
ACTB, CXCL8 -> Dysentery, Bacillary
GATA1, ZFPM1 -> Dyserythropoietic Anemia with Thrombocytopenia
APOE, PSEN1, SOD1, TPSG1, C9orf72 -> Dysexecutive syndrome
ABCD1, POMC -> Dysfunction adrenal
BDNF, PAX6, ALDH18A1, WT1 -> Dysfunction of lateral corticospinal tracts
CFP -> Dysfunctional alternative complement pathway
GDNF, NID1 -> Dysganglionosis
TUBB2B -> Dysgenesis of the basal ganglia
KIAA0586, TMEM216, INPP5E, CSPP1 -> Dysgenesis of the cerebellar vermis
DCC, RAD51, NTN1, DNAL4, TUBB3 -> Dysgenesis of the hippocampus
NDE1 -> Dysgenesis of the thalamus
GRIN2A, TTPA, MFSD2A -> Dysglossia
OTX2 -> Dysgnathia
PRRX1, OTX2, GNAI3 -> Dysgnathia complex
EZH2 -> Dysharmonic bone age
SLC26A4, SLC26A7, DUOXA2 -> Dyshormonogenic goiter
NOP10, NHP2, TERT -> Dyskeratosis Congenita, Autosomal Recessive
ADCY5 -> Dyskinesia, Familial, with Facial Myokymia
GRIN2A, TTPA, MFSD2A, SOX3 -> Dyslalia
CYP19A1, FOXC2, HFE -> Dysmetabolic syndrome
GALC, SOX10, DARS2, FA2H -> Dysmyelinating leukodystrophy
BDNF, CETN2 -> Dysosmia
SLC29A3, SCN9A, TNFRSF11A, CSF1R, TCIRG1 -> Dysosteosclerosis
PABPN1 -> Dysphagia, progressive
EXT1, IHH -> Dysplasia epiphysealis hemimelica
CTLA4, MLH1, MMP10, MSH2, MYD88 -> Dysplasia of colon
HSPA9, IHH, PIEZO2 -> Dysplasia of the femoral head
ZEB2, PUF60, CEP120 -> Dysplastic aortic valve
GLI3 -> Dysplastic distal thumb phalanges with a central hole
